Gene set: leg disc pattern formation (GO:0035223)
Species: Drosophila melanogaster
Database: FlyEnrichr library GO Biological Process GeneRIF Predicted zscore
Set type: genes predicted for the term from their co-expression with genes already linked to it

Genes (114):
18w, ab, Act5C, AGO1, B-H1, B-H2, bab2, bou, bowl, br, Cad96Ca, Cad99C, ci, Cirl, comm, crb, CtBP, Dad, dally, Dlish, Dll, dlp, Doc2, dpp, drl,
ds, ec, EcR, ed, Egfr, elB, emc, en, Eph, esn, exd, ey, eyg, Fas3, fj, fng, ft, fw, fz, fz2, Gli, grh, grn, gukh, H15,
hbs, heph, hh, hth, ihog, Inx2, Inx3, jing, kkv, knk, Lac, lbl, Lrt, mav, mirr, mth, N, nkd, noc, Nrg, Nrx-IV, numb, ogre, pk, PlexB,
Psi, pyd, qsm, rn, robo2, rols, salm, sano, sas, sca, sdk, sdt, Sema2b, Ser, shf, shg, sinu, sli, so, ss, stan, Sxl, tara, TBPH, Ten-a,
TfAP-2, ths, tkv, tnc, Toll-7, Tollo, toy, trn, tup, uif, vari, wg, wnd, Wnt5
